Disease: lipoid proteinosis
Species: Mus musculus
Database: Alliance of Genome Resources disease annotations
Description: An autosomal recessive disorder characterized by glassy degenerative thickening (hyalinosis) of SKIN; MUCOSA; and certain VISCERA. This disorder is caused by mutation in the extracellular matrix protein 1 gene (ECM1). Clinical features include hoarseness and skin eruption due to widespread deposition of HYALIN.
Identifier: DOID:14498
Synonyms: hyalinosis cutis et mucosae; lipid proteinosis; lipoidproteinosis; Lipoid Proteinosis of Urbach and Wiethe; lipoproteinosis; Urbach-Wiethe disease
Parent terms: is a lipid metabolism disorder; is a Genetic Skin Diseases; is a Hoarseness
Evidence codes: IEA electronic annotation

Associated genes (1):
- Ecm1 (extracellular matrix protein 1): implicated via orthology, IEA based on ECM1 (Hsa)
